# Trophoblast

Organism: Homo sapiens
Source: Enrichr library Jensen TISSUES
Set type: genes or proteins expressed in a tissue or cell type
Resource: http://tissues.jensenlab.org/

Genes (160):
ABCG2, ADAM12, AFP, AKT1, ANXA5, APOH, ASCL2, B2M, BMP4, BNC1, BYSL, CASP3, CD9, CDH1, CDKN1C, CDX2, CEACAM5, CGB7, CGB8, CRH, CSF1, CSF1R, CSF2, CSH1, CSH2,
CTBS, CTNNB1, CXCL8, CYP11A1, CYP19A1, DLX3, DSP, EGF, ELF5, ENG, EOMES, ERV3-1, ERVFRD-1, ERVW-1, ESRRB, ETS2, F3, FASLG, FCGRT, FGF2, FGF4, FLT1, GATA2, GATA3, GATA6,
GCM1, GH2, GJA1, GJB3, HBEGF, HCG15, HELLPAR, HIF1A, HLA-A, HLA-B, HLA-C, HLA-E, HLA-F, HLA-G, HLX, HSA-MIR-517A-3P, HSD11B1, HSD11B2, HSD3B1, HTRA4, IFNA1, IFNG, IGF1, IGF2, IGFBP1,
IL10, IL11, IL1B, IL6, INS, INSL4, KDR, KIR2DL4, KISS1, KISS1R, KLRC1, KLRD1, KRT18, KRT7, LEP, LGALS1, LGALS13, LIF, LILRB1, LNPEP, MAPK3, MIR1324, MMP14, MMP2, MMP9,
MTOR, MUC1, NANOG, NCAM1, NLRP7, NOS3, NR0B1, OTP, OXT, OXTR, PAEP, PAM, PAPPA, PAPPA2, PGF, PGR, PHLDA2, PIGF, PLAC1, PLAU, POU5F1, PRL, PROK1, PSG4, PSG5,
PSG9, RCBTB1, SERPINB2, SERPINE1, SIGLEC6, SLC1A5, SLC2A1, SLC2A14, SLC2A3, SLC38A1, SLC38A2, SOX2, STAT3, STOX1, TACSTD2, TEAD4, TF, TFAP2A, TFAP2C, TFPI2, TGFB1, TGFB2, TGFB3, TIMP1, TIMP2,
TIMP3, TNF, TP53, TPBG, TRO, TROAP, UCN, UNK, VEGFA, XK
